GO term: eukaryotic translation initiation factor 3 complex
Species: Xenopus tropicalis
Database: Gene Ontology annotations
Description: A complex of several polypeptides that plays at least two important roles in protein synthesis: First, eIF3 binds to the 40S ribosome and facilitates loading of the Met-tRNA/eIF2.GTP ternary complex to form the 43S preinitiation complex. Subsequently, eIF3 apparently assists eIF4 in recruiting mRNAs to the 43S complex. The eIF3 complex contains five conserved core subunits, and may contain several additional proteins; the non-core subunits are thought to mediate association of the complex with specific sets of mRNAs.
Identifier: GO:0005852
Synonyms: eIF-3; eIF3
Parent terms: is a protein-containing complex; part of cytoplasm
Child terms with annotated genes: eukaryotic translation initiation factor 3 complex, eIF3e (2); eukaryotic translation initiation factor 3 complex, eIF3m (4)
Aspect: cellular component
Evidence codes: IBA biological aspect of ancestor; IEA electronic annotation; ISS sequence or structural similarity

Genes annotated directly (6):
- eif3m (eukaryotic translation initiation factor 3 subunit M): part of, IEA; IBA
- eif3e (eukaryotic translation initiation factor 3 subunit E): part of, IEA; ISS
- eif3a (eukaryotic translation initiation factor 3 subunit A): part of, IEA; ISS
- eif3b (eukaryotic translation initiation factor 3 subunit B): part of, IEA; IBA
- eif3i (eukaryotic translation initiation factor 3 subunit I): part of, IEA; ISS
- eif3f (eukaryotic translation initiation factor 3 subunit F): part of, IEA

Genes annotated directly: part of, IEA; ISS; IBA (7):
eif3c, eif3d, eif3g, eif3j, eif3l, eif3h, eif3k
